Gene list: Polyp Of Vocal Cord
Species: Homo sapiens
Database: Harmonizome dataset DisGeNET Gene-Disease Associations
Link: https://www.disgenet.org/browser/0/1/0/C0042929
Set type: disease
Association: gene-disease associations curated from genetic association studies
Measurement: genetic association by data aggregation from genome-wide association and other genetic association studies

Genes (8):
TGFA KRAS DEFB1 DEFB4A DEFB4B APOA1 CCND1 EGFR
